Organism: Homo sapiens
Source: GTRD 20.06 (part 1 of 11)
Method: at least one ChIP-seq meta-cluster of the factor in the promoter, -1000 to +100 bp from the transcription start site

Bound genes (27261):
7SK, A1BG, A1BG-AS1, A2M-AS1, A2ML1, A2MP1, A4GALT, AAAS, AACS, AADACL2, AADACP1, AADAT, AAGAB, AAK1, AAMDC, AAMP, AANAT, AAR2, AARD, AARS1, AARS2, AARSD1, AASDH, AASDHPPT, AATBC,
AATF, ABAT, ABCA1, ABCA10, ABCA11P, ABCA12, ABCA13, ABCA15P, ABCA17P, ABCA2, ABCA3, ABCA4, ABCA5, ABCA6, ABCA7, ABCA8, ABCA9, ABCA9-AS1, ABCB1, ABCB10, ABCB4, ABCB5, ABCB6, ABCB8, ABCB9,
ABCC1, ABCC10, ABCC11, ABCC12, ABCC13, ABCC3, ABCC4, ABCC5, ABCC5-AS1, ABCC6, ABCC8, ABCD1, ABCD1P2, ABCD3, ABCD4, ABCE1, ABCF1, ABCF2, ABCF2P2, ABCF3, ABCG1, ABCG2, ABCG4, ABCG5, ABCG8,
ABHD1, ABHD10, ABHD11, ABHD12, ABHD12B, ABHD13, ABHD14A, ABHD14A-ACY1, ABHD14B, ABHD15, ABHD16A, ABHD16B, ABHD17A, ABHD17B, ABHD17C, ABHD18, ABHD2, ABHD3, ABHD4, ABHD5, ABHD6, ABHD8, ABI1, ABI2, ABI3,
ABI3BP, ABITRAM, ABL1, ABL2, ABLIM1, ABLIM2, ABLIM3, ABO, ABR, ABRACL, ABRAXAS1, ABRAXAS2, ABT1, ABTB1, ABTB2, ABTB3, AC000058.1, AC000067.1, AC000068.2, AC000403.1, AC001226.1, AC002091.1, AC002094.4, AC002101.1, AC002128.1,
AC002310.2, AC002310.4, AC002347.2, AC002368.1, AC002384.1, AC002401.3, AC002401.4, AC002428.1, AC002456.1, AC002470.1, AC002480.4, AC002511.1, AC002511.2, AC002550.2, AC002551.1, AC002558.2, AC003043.1, AC003070.1, AC003101.2, AC003102.1, AC003688.2, AC003965.2, AC003982.1, AC003986.3, AC003988.1,
AC003991.1, AC004014.1, AC004053.1, AC004076.2, AC004156.1, AC004160.1, AC004231.3, AC004233.2, AC004233.3, AC004241.4, AC004253.2, AC004257.1, AC004263.1, AC004466.1, AC004466.2, AC004466.3, AC004471.1, AC004477.2, AC004477.3, AC004522.3, AC004528.1, AC004528.2, AC004584.1, AC004584.3, AC004597.1,
AC004637.1, AC004691.1, AC004706.1, AC004771.2, AC004771.3, AC004771.4, AC004801.3, AC004801.5, AC004803.1, AC004817.3, AC004825.2, AC004837.3, AC004839.2, AC004854.2, AC004869.2, AC004877.1, AC004895.1, AC004908.2, AC004917.1, AC004943.1, AC004975.2, AC005005.3, AC005013.1, AC005021.1, AC005034.2,
AC005042.2, AC005070.3, AC005082.1, AC005096.1, AC005100.1, AC005154.3, AC005180.2, AC005224.1, AC005225.2, AC005229.4, AC005253.1, AC005256.1, AC005262.2, AC005288.1, AC005291.1, AC005304.1, AC005306.1, AC005323.1, AC005329.2, AC005329.3, AC005330.1, AC005332.1, AC005332.4, AC005332.5, AC005342.1,
AC005355.1, AC005379.1, AC005383.1, AC005387.2, AC005391.1, AC005392.3, AC005393.1, AC005486.1, AC005519.1, AC005523.1, AC005523.2, AC005537.1, AC005540.1, AC005544.1, AC005544.2, AC005546.1, AC005549.1, AC005562.1, AC005586.2, AC005606.2, AC005609.2, AC005609.5, AC005614.1, AC005618.2, AC005625.1,
AC005632.3, AC005695.2, AC005696.1, AC005696.2, AC005703.1, AC005703.2, AC005703.4, AC005726.1, AC005726.2, AC005726.3, AC005736.2, AC005746.2, AC005753.1, AC005757.1, AC005759.1, AC005779.1, AC005779.2, AC005785.1, AC005786.2, AC005789.1, AC005823.2, AC005828.4, AC005828.5, AC005837.4, AC005840.2,
AC005856.1, AC005871.1, AC005899.6, AC005899.7, AC005901.1, AC005912.2, AC005920.1, AC005920.4, AC005954.2, AC006003.1, AC006026.3, AC006027.1, AC006037.1, AC006058.3, AC006111.1, AC006111.2, AC006115.1, AC006116.9, AC006157.1, AC006159.1, AC006159.2, AC006205.1, AC006238.1, AC006270.1, AC006305.1,
AC006357.1, AC006435.1, AC006435.3, AC006441.3, AC006449.1, AC006449.2, AC006449.6, AC006450.1, AC006450.2, AC006482.1, AC006483.2, AC006504.7, AC006511.4, AC006538.1, AC006538.3, AC006547.3, AC006566.1, AC006581.1, AC006581.2, AC006946.3, AC006947.1, AC006960.3, AC006967.2, AC006987.1, AC007014.2,
AC007029.1, AC007159.1, AC007193.1, AC007193.2, AC007216.2, AC007216.3, AC007249.1, AC007250.1, AC007292.2, AC007292.3, AC007375.3, AC007378.1, AC007383.3, AC007384.1, AC007389.5, AC007405.3, AC007423.1, AC007463.1, AC007491.1, AC007493.2, AC007496.1, AC007496.2, AC007540.1, AC007563.2, AC007570.1,
AC007599.2, AC007637.1, AC007663.3, AC007663.4, AC007686.3, AC007728.3, AC007731.2, AC007749.1, AC007780.1, AC007834.1, AC007879.3, AC007879.4, AC007881.2, AC007881.3, AC007922.2, AC007938.1, AC007950.2, AC007953.1, AC007991.3, AC007993.2, AC008050.1, AC008060.2, AC008063.2, AC008080.2, AC008083.2,
AC008083.3, AC008115.1, AC008115.3, AC008121.2, AC008147.1, AC008154.1, AC008250.2, AC008264.2, AC008269.2, AC008277.1, AC008280.3, AC008403.3, AC008406.3, AC008429.3, AC008434.1, AC008438.2, AC008440.3, AC008443.4, AC008494.3, AC008507.2, AC008522.1, AC008543.4, AC008543.5, AC008555.3, AC008569.1,
AC008572.1, AC008574.1, AC008581.1, AC008592.2, AC008608.2, AC008622.2, AC008655.2, AC008669.1, AC008676.1, AC008686.1, AC008687.3, AC008700.1, AC008705.2, AC008731.1, AC008734.2, AC008735.1, AC008735.2, AC008736.2, AC008737.1, AC008738.1, AC008738.5, AC008738.6, AC008738.7, AC008741.1, AC008743.1,
AC008750.4, AC008750.5, AC008759.2, AC008763.1, AC008764.2, AC008764.5, AC008764.6, AC008764.7, AC008825.1, AC008870.3, AC008875.1, AC008877.1, AC008878.3, AC008885.2, AC008894.1, AC008897.2, AC008957.3, AC008991.1, AC008992.1, AC009034.1, AC009041.4, AC009054.1, AC009061.1, AC009063.3, AC009065.1,
AC009065.3, AC009065.5, AC009065.6, AC009065.7, AC009088.3, AC009093.2, AC009093.4, AC009093.6, AC009097.2, AC009097.4, AC009102.2, AC009118.1, AC009118.2, AC009119.2, AC009120.5, AC009126.1, AC009133.2, AC009133.3, AC009133.4, AC009137.2, AC009159.1, AC009163.1, AC009163.7, AC009227.2, AC009229.1,
AC009242.1, AC009269.5, AC009271.1, AC009305.1, AC009309.1, AC009318.2, AC009318.4, AC009403.2, AC009468.2, AC009487.1, AC009487.3, AC009495.2, AC009495.3, AC009505.1, AC009522.1, AC009542.1, AC009558.2, AC009560.1, AC009570.1, AC009630.3, AC009654.1, AC009686.1, AC009686.2, AC009716.1, AC009743.1,
AC009803.3, AC009806.1, AC009812.1, AC009950.1, AC009955.4, AC009961.1, AC010082.1, AC010099.4, AC010139.1, AC010163.2, AC010198.1, AC010201.1, AC010201.2, AC010205.1, AC010223.1, AC010247.2, AC010261.1, AC010267.1, AC010271.2, AC010280.1, AC010300.1, AC010319.3, AC010327.5, AC010328.1, AC010336.1,
AC010336.2, AC010336.3, AC010401.2, AC010422.2, AC010451.1, AC010451.2, AC010463.3, AC010487.3, AC010503.1, AC010503.2, AC010504.1, AC010531.5, AC010531.7, AC010536.2, AC010536.3, AC010542.2, AC010542.5, AC010605.1, AC010618.2, AC010632.1, AC010632.2, AC010641.1, AC010654.1, AC010729.2, AC010735.2,
AC010745.2, AC010745.4, AC010761.2, AC010761.3, AC010761.4, AC010761.5, AC010761.6, AC010776.2, AC010776.3, AC010834.1, AC010894.3, AC010907.1, AC010913.1, AC010969.1, AC010969.2, AC010973.2, AC010974.1, AC010976.1, AC010980.1, AC010997.2, AC010997.3, AC010997.5, AC010999.1, AC011005.4, AC011330.2,
AC011337.1, AC011410.1, AC011445.2, AC011450.1, AC011455.1, AC011461.1, AC011468.5, AC011471.2, AC011479.2, AC011479.3, AC011484.1, AC011491.2, AC011491.3, AC011495.2, AC011495.3, AC011498.1, AC011498.2, AC011498.6, AC011500.3, AC011509.1, AC011509.2, AC011510.1, AC011511.3, AC011516.1, AC011595.2,
AC011601.1, AC011603.3, AC011632.1, AC011676.4, AC011726.3, AC011747.2, AC011753.2, AC011815.1, AC011815.2, AC011816.2, AC011840.2, AC011840.3, AC011840.4, AC012065.1, AC012150.1, AC012213.4, AC012307.1, AC012313.7, AC012313.9, AC012358.3, AC012363.1, AC012363.2, AC012366.1, AC012368.1, AC012370.1,
AC012435.3, AC012442.1, AC012442.2, AC012456.2, AC012462.2, AC012464.3, AC012467.2, AC012485.1, AC012507.3, AC012508.1, AC012508.2, AC012513.1, AC012531.1, AC012560.1, AC012574.1, AC012615.1, AC012615.4, AC012640.1, AC012645.4, AC012676.1, AC012676.3, AC013248.1, AC013356.2, AC013356.3, AC013394.1,
AC013437.1, AC013451.2, AC013472.2, AC013549.3, AC013553.4, AC013564.1, AC013565.3, AC013652.2, AC013726.1, AC013727.1, AC013731.1, AC015522.1, AC015540.1, AC015563.2, AC015574.1, AC015631.1, AC015712.1, AC015712.7, AC015722.2, AC015726.1, AC015726.2, AC015795.1, AC015802.1, AC015802.4, AC015802.5,
AC015813.1, AC015813.4, AC015818.2, AC015819.1, AC015849.2, AC015849.3, AC015849.4, AC015853.2, AC015871.4, AC015908.3, AC015908.4, AC015909.3, AC015912.3, AC015917.2, AC016027.1, AC016027.3, AC016251.1, AC016257.1, AC016396.2, AC016405.2, AC016526.2, AC016526.4, AC016586.1, AC016588.1, AC016700.3,
AC016722.1, AC016735.1, AC016737.2, AC016738.1, AC016773.1, AC016831.1, AC016876.3, AC016907.2, AC016957.2, AC016999.1, AC017002.5, AC017006.1, AC017048.2, AC017048.3, AC017053.1, AC017083.1, AC017100.1, AC017104.1, AC017116.1, AC018358.1, AC018442.2, AC018521.2, AC018521.3, AC018521.4, AC018552.3,
AC018553.1, AC018553.2, AC018557.1, AC018557.2, AC018558.2, AC018607.1, AC018648.1, AC018653.1, AC018653.3, AC018680.1, AC018690.1, AC018695.2, AC018695.6, AC018730.1, AC018755.1, AC018761.2, AC018761.3, AC018761.4, AC018766.1, AC018809.2, AC018866.1, AC018926.1, AC018926.2, AC019080.5, AC019103.1,
AC019118.2, AC019131.1, AC019193.2, AC019197.1, AC019209.1, AC019211.1, AC019254.1, AC019254.2, AC019257.2, AC019349.1, AC020558.1, AC020558.2, AC020612.3, AC020656.2, AC020658.2, AC020659.2, AC020765.2, AC020891.1, AC020905.1, AC020910.5, AC020917.2, AC020922.3, AC020922.4, AC020928.2, AC020931.1,
AC020978.4, AC020978.6, AC021016.3, AC021087.4, AC021188.1, AC021224.1, AC021422.1, AC021491.1, AC021491.3, AC021534.1, AC021549.1, AC021594.2, AC021739.2, AC021739.5, AC021755.3, AC021785.1, AC021818.1, AC022001.2, AC022007.1, AC022034.4, AC022098.2, AC022113.1, AC022144.1, AC022146.2, AC022150.1,
AC022154.1, AC022164.1, AC022167.2, AC022182.1, AC022188.1, AC022364.1, AC022392.1, AC022431.1, AC022447.7, AC022469.2, AC022509.3, AC022509.4, AC022613.2, AC022706.1, AC022726.1, AC022784.3, AC022884.1, AC022915.3, AC022916.1, AC022929.2, AC022960.2, AC023034.1, AC023034.2, AC023078.1, AC023137.1,
AC023300.1, AC023310.4, AC023347.1, AC023421.2, AC023449.2, AC023481.1, AC023509.3, AC023511.1, AC023790.2, AC023794.6, AC023813.1, AC023813.3, AC023813.4, AC023824.1, AC023825.2, AC023830.2, AC023983.1, AC023983.2, AC024075.2, AC024075.3, AC024267.6, AC024361.3, AC024560.1, AC024563.1, AC024575.1,
AC024579.1, AC024581.1, AC024592.1, AC024610.2, AC024884.2, AC024909.1, AC025031.3, AC025048.1, AC025162.2, AC025165.5, AC025176.1, AC025183.3, AC025187.1, AC025259.1, AC025262.1, AC025277.1, AC025280.1, AC025283.2, AC025287.2, AC025423.1, AC025437.5, AC025576.2, AC025580.3, AC025752.1, AC025754.1,
AC025766.1, AC025857.2, AC026124.2, AC026191.1, AC026202.2, AC026202.3, AC026320.1, AC026333.3, AC026367.3, AC026401.1, AC026401.3, AC026414.1, AC026458.2, AC026469.1, AC026471.1, AC026471.3, AC026471.4, AC026471.5, AC026474.1, AC026495.1, AC026583.1, AC026620.1, AC026691.1, AC026770.1, AC026780.1,
AC026787.1, AC026803.1, AC026803.2, AC026954.3, AC026979.3, AC026992.1, AC027031.2, AC027088.1, AC027228.2, AC027277.2, AC027281.1, AC027307.1, AC027307.3, AC027419.2, AC027449.1, AC027451.1, AC027544.2, AC027575.2, AC027601.3, AC027601.4, AC027607.1, AC027644.3, AC027682.2, AC027682.3, AC027682.4,
AC027682.5, AC027682.6, AC027763.2, AC027796.1, AC027801.1, AC027808.2, AC032011.1, AC034102.3, AC034102.4, AC034102.6, AC034102.7, AC034154.1, AC034187.1, AC034206.1, AC034223.1, AC034229.1, AC034234.1, AC036101.1, AC036176.3, AC037487.1, AC039056.2, AC040170.1, AC040174.1, AC040914.1, AC040934.1,
AC040977.1, AC044802.2, AC044839.2, AC044840.1, AC044849.1, AC048341.2, AC051619.6, AC051619.8, AC051649.1, AC053503.5, AC055811.1, AC055811.3, AC061709.2, AC061961.1, AC061975.1, AC061975.4, AC061975.7, AC062004.1, AC062015.1, AC062037.2, AC063979.2, AC064799.2, AC064805.1, AC064807.3, AC064834.1,
AC067750.1, AC067751.1, AC067817.2, AC067930.1, AC067930.3, AC067956.1, AC067960.1, AC068051.1, AC068057.1, AC068134.2, AC068189.1, AC068196.1, AC068205.1, AC068205.2, AC068385.1, AC068389.2, AC068418.1, AC068473.2, AC068473.5, AC068580.1, AC068594.1, AC068722.2, AC068724.1, AC068790.3, AC068790.6,
AC068831.6, AC068985.1, AC068987.2, AC069148.1, AC069185.1, AC069209.1, AC069213.1, AC069222.1, AC069234.1, AC072062.1, AC073046.1, AC073050.1, AC073094.1, AC073257.2, AC073263.1, AC073263.2, AC073283.2, AC073314.1, AC073321.1, AC073343.2, AC073389.1, AC073476.3, AC073476.4, AC073486.1, AC073487.1,
AC073508.3, AC073530.1, AC073641.1, AC073651.1, AC073655.2, AC073657.1, AC073842.1, AC073842.2, AC073862.1, AC073896.4, AC073957.1, AC074011.1, AC074029.3, AC074031.1, AC074032.1, AC074044.1, AC074050.2, AC074050.4, AC074099.1, AC074135.2, AC074138.1, AC074183.1, AC074194.1, AC074212.1, AC074286.1,
AC074327.1, AC074389.3, AC076968.1, AC078777.1, AC078795.2, AC078795.3, AC078802.1, AC078814.1, AC078846.1, AC078850.2, AC078852.2, AC078880.2, AC078883.2, AC078906.1, AC078909.1, AC078929.1, AC078960.1, AC079070.1, AC079075.1, AC079174.1, AC079210.1, AC079248.1, AC079305.1, AC079305.3, AC079313.2,
AC079336.1, AC079336.4, AC079354.2, AC079384.1, AC079447.1, AC079584.1, AC079598.1, AC079610.1, AC079760.1, AC079766.1, AC079790.1, AC079834.2, AC079915.1, AC079949.1, AC079949.2, AC079988.1, AC080013.5, AC080013.6, AC080038.2, AC080078.1, AC080129.1, AC080188.1, AC083801.2, AC083836.1, AC083841.3,
AC083843.2, AC083864.1, AC083880.1, AC084018.1, AC084018.2, AC084024.3, AC084036.1, AC084082.1, AC084116.1, AC084125.1, AC084125.4, AC084346.1, AC084398.2, AC084809.1, AC084824.5, AC084871.1, AC087164.1, AC087190.1, AC087190.2, AC087222.1, AC087239.1, AC087276.2, AC087284.1, AC087289.1, AC087289.2,
AC087289.5, AC087311.2, AC087388.1, AC087439.1, AC087463.1, AC087477.5, AC087500.2, AC087501.4, AC087521.1, AC087521.3, AC087521.4, AC087588.2, AC087623.1, AC087623.2, AC087741.1, AC087749.2, AC087752.3, AC087854.1, AC090023.2, AC090109.1, AC090115.1, AC090193.1, AC090206.1, AC090213.1, AC090220.1,
AC090286.1, AC090360.1, AC090365.1, AC090398.1, AC090409.1, AC090510.2, AC090518.1, AC090589.2, AC090607.5, AC090617.2, AC090617.3, AC090630.1, AC090679.2, AC090692.1, AC090826.2, AC090844.2, AC090912.1, AC090922.1, AC090948.2, AC090952.2, AC090957.1, AC090970.2, AC090971.5, AC090983.1, AC091044.1,
AC091045.1, AC091053.1, AC091096.1, AC091133.3, AC091151.1, AC091152.2, AC091153.2, AC091153.4, AC091185.1, AC091212.1, AC091271.1, AC091488.1, AC091563.1, AC091564.6, AC091588.1, AC091588.2, AC091685.1, AC091736.1, AC091769.2, AC091820.2, AC091891.1, AC091962.1, AC091965.1, AC091979.1, AC092067.1,
AC092068.2, AC092071.1, AC092112.1, AC092117.1, AC092118.2, AC092119.3, AC092120.1, AC092140.1, AC092143.2, AC092171.4, AC092265.1, AC092279.1, AC092295.1, AC092325.1, AC092327.2, AC092354.2, AC092422.1, AC092431.1, AC092435.3, AC092436.3, AC092447.8, AC092468.1, AC092490.2, AC092535.4, AC092546.1,
AC092574.1, AC092611.2, AC092611.3, AC092634.4, AC092673.1, AC092675.1, AC092675.2, AC092687.1, AC092687.2, AC092720.1, AC092725.1, AC092746.1, AC092807.1, AC092807.3, AC092811.1, AC092818.1, AC092868.2, AC092944.1, AC093010.2, AC093072.1, AC093152.1, AC093249.2, AC093278.2, AC093334.1, AC093382.1,
AC093424.1, AC093459.1, AC093484.4, AC093496.1, AC093503.1, AC093503.2, AC093512.1, AC093585.1, AC093599.1, AC093620.1, AC093627.3, AC093627.7, AC093668.2, AC093677.2, AC093702.1, AC093722.1, AC093732.1, AC093732.2, AC093752.2, AC093752.3, AC093799.1, AC093843.1, AC095057.2, AC096536.2, AC096649.1,
AC096736.1, AC096736.2, AC096745.2, AC096920.1, AC096996.2, AC097065.2, AC097358.2, AC097381.3, AC097505.1, AC097532.2, AC097639.1, AC097713.1, AC097724.1, AC098614.1, AC098649.1, AC098828.2, AC098850.2, AC098934.4, AC099314.1, AC099329.2, AC099343.2, AC099499.1, AC099508.1, AC099509.2, AC099521.1,
AC099524.1, AC099541.1, AC099550.1, AC099552.3, AC099681.2, AC099684.3, AC099753.1, AC099786.3, AC099811.5, AC100774.1, AC100778.2, AC100778.3, AC100788.1, AC100791.1, AC100791.2, AC100791.3, AC100793.2, AC100797.1, AC100803.3, AC100810.3, AC100823.1, AC100827.4, AC100835.1, AC100836.1, AC100847.1,
AC103564.1, AC103691.1, AC103702.1, AC103724.3, AC103794.1, AC103808.6, AC103809.1, AC103858.2, AC103876.1, AC103925.1, AC103952.1, AC104002.3, AC104116.1, AC104123.1, AC104129.1, AC104135.1, AC104184.1, AC104187.1, AC104211.3, AC104232.2, AC104365.3, AC104411.1, AC104417.2, AC104461.1, AC104521.1,
AC104532.2, AC104564.2, AC104564.3, AC104564.4, AC104623.1, AC104662.2, AC104667.1, AC104777.1, AC104785.1, AC104791.1, AC104794.4, AC104964.2, AC104982.2, AC104984.1, AC105020.5, AC105046.1, AC105094.2, AC105105.4, AC105137.2, AC105206.1, AC105219.3, AC105265.4, AC105275.1, AC105290.1, AC105393.2,
AC105398.1, AC105415.1, AC105935.1, AC105935.2, AC106028.2, AC106028.3, AC106732.1, AC106739.1, AC106745.1, AC106782.5, AC106789.1, AC106795.2, AC106795.3, AC106820.3, AC106820.4, AC106870.1, AC106886.3, AC106895.1, AC107074.1, AC107214.2, AC107294.3, AC107973.1, AC107982.3, AC108002.1, AC108025.1,
AC108051.1, AC108058.1, AC108063.1, AC108097.1, AC108134.2, AC108136.1, AC108142.1, AC108449.2, AC108449.3, AC108463.2, AC108488.1, AC108516.1, AC108673.2, AC108681.1, AC108751.4, AC108752.1, AC108865.1, AC109322.1, AC109347.2, AC109449.1, AC109479.3, AC109597.2, AC110058.1, AC110285.4, AC110285.5,
AC110285.6, AC110751.1, AC110769.1, AC110769.2, AC110792.3, AC110921.1, AC111149.2, AC111170.1, AC112176.1, AC112219.2, AC112220.2, AC112236.2, AC112503.1, AC112907.1, AC112907.3, AC113133.1, AC113145.1, AC113146.1, AC113189.1, AC113189.3, AC113398.2, AC114271.1, AC114341.1, AC114488.3, AC114489.1,
AC114730.1, AC114730.2, AC114760.2, AC114781.2, AC114808.2, AC114912.1, AC114956.1, AC114956.3, AC115099.1, AC115102.1, AC116021.1, AC116025.2, AC116035.1, AC116036.2, AC116312.1, AC116348.3, AC116351.2, AC117383.1, AC117394.2, AC117500.3, AC117944.1, AC118345.1, AC118553.1, AC118555.1, AC118754.2,
AC118755.1, AC118755.2, AC119396.1, AC119403.1, AC119427.1, AC119800.1, AC120024.1, AC120114.2, AC120349.1, AC120498.6, AC120498.8, AC120498.9, AC121333.1, AC121338.1, AC121338.2, AC121757.1, AC121761.2, AC122134.1, AC123595.1, AC123595.2, AC123768.2, AC123912.1, AC123912.2, AC124016.2, AC124045.1,
AC124057.1, AC124066.1, AC124067.1, AC124067.2, AC124067.4, AC124254.2, AC124276.1, AC124283.3, AC124319.2, AC124861.1, AC124944.1, AC125257.1, AC125421.1, AC125494.1, AC125603.3, AC125807.2, AC126118.1, AC126175.2, AC126178.1, AC126696.1, AC126763.1, AC126773.6, AC127002.2, AC127024.6, AC127496.3,
AC127496.4, AC127496.5, AC127496.6, AC127502.2, AC127521.1, AC127522.1, AC127537.1, AC128687.2, AC128709.1, AC128709.3, AC129492.2, AC129507.3, AC129510.1, AC129510.2, AC130324.2, AC130343.2, AC130371.1, AC130371.2, AC130456.5, AC130650.1, AC131009.3, AC131159.2, AC131210.1, AC131212.1, AC131235.3,
AC131274.1, AC131274.4, AC131649.1, AC131934.1, AC132192.1, AC132217.1, AC132872.1, AC132872.2, AC132872.3, AC132938.1, AC133528.1, AC133539.1, AC133550.3, AC133552.5, AC133919.1, AC134043.2, AC134312.1, AC134312.3, AC134312.4, AC134349.1, AC134682.1, AC134772.1, AC135048.2, AC135048.3, AC135050.1,
AC135050.3, AC135050.4, AC135050.5, AC135178.2, AC135178.4, AC135279.4, AC135388.1, AC135782.2, AC135782.3, AC135895.1, AC136431.1, AC136475.3, AC136475.9, AC136489.1, AC136628.1, AC136628.4, AC137590.1, AC137590.2, AC137630.3, AC137834.2, AC137894.1, AC137932.3, AC137936.1, AC138028.5, AC138028.6,
AC138123.1, AC138207.4, AC138207.7, AC138230.1, AC138393.3, AC138466.1, AC138466.3, AC138761.2, AC138811.1, AC138904.3, AC138956.2, AC139100.1, AC139149.1, AC139493.2, AC139530.1, AC139530.3, AC139718.1, AC139768.1, AC139887.1, AC139887.4, AC142472.1, AC144450.1, AC144831.1, AC145207.2, AC145207.7,
AC145285.3, AC145285.6, AC145423.3, AC147067.1, AC147067.2, AC147651.3, AC148476.1, AC148477.2, AC148477.4, AC211433.2, AC211476.2, AC231533.1, AC233266.2, AC233280.1, AC233701.1, AC233702.9, AC233992.1, AC233992.3, AC242426.2, AC242426.3, AC243547.2, AC243585.1, AC243585.2, AC243654.1, AC243773.1,
AC243773.2, AC243829.1, AC243829.2, AC243967.3, AC244034.2, AC244394.2, AC244517.11, AC244517.4, AC245041.2, AC245052.1, AC245060.2, AC245100.6, AC245164.1, AC245187.2, AC245519.2, AC245748.3, AC245884.1, AC254629.1, AC254633.1, ACAA1, ACAA2, ACACA, ACACB, ACAD10, ACAD11,
ACAD8, ACAD9, ACADL, ACADM, ACADS, ACADSB, ACADVL, ACAN, ACAP1, ACAP2, ACAP3, ACAT1, ACAT2, ACBD3, ACBD4, ACBD5, ACBD7, ACCS, ACD, ACE, ACE2, ACER2, ACER3, ACHE, ACIN1,
ACKR2, ACKR3, ACKR4, ACKR5, ACLY, ACO1, ACO2, ACOT1, ACOT11, ACOT12, ACOT13, ACOT2, ACOT6, ACOT7, ACOT8, ACOT9, ACOX1, ACOX2, ACOX3, ACOXL, ACP1, ACP2, ACP4, ACP5, ACP6,
ACP7, ACRBP, ACRV1, ACSBG1, ACSBG2, ACSF2, ACSF3, ACSL1, ACSL3, ACSL4, ACSL5, ACSL6, ACSL6-AS1, ACSM1, ACSM2B, ACSM3, ACSM5, ACSS1, ACSS2, ACSS3, ACTA1, ACTA2, ACTB, ACTBL2, ACTBP12,
ACTBP14, ACTG1, ACTG1P16, ACTG1P22, ACTG1P23, ACTG1P25, ACTG2, ACTL11P, ACTL6A, ACTL6B, ACTL8, ACTMAP, ACTN1, ACTN1-DT, ACTN2, ACTN3, ACTN4, ACTR10, ACTR1A, ACTR1B, ACTR2, ACTR3, ACTR3-AS1, ACTR3B, ACTR3C,
ACTR5, ACTR6, ACTR8, ACVR1, ACVR1B, ACVR1C, ACVR2A, ACVR2B, ACVR2B-AS1, ACVRL1, ACY1, ACY3, ACYP1, ACYP2, AD001527.1, ADA, ADA2, ADAD1, ADAD2, ADAD2-AS1, ADAM10, ADAM11, ADAM12, ADAM15, ADAM17,
ADAM19, ADAM1B, ADAM2, ADAM22, ADAM23, ADAM24P, ADAM28, ADAM32, ADAM33, ADAM8, ADAM9, ADAMTS1, ADAMTS10, ADAMTS13, ADAMTS14, ADAMTS15, ADAMTS16, ADAMTS17, ADAMTS18, ADAMTS19, ADAMTS2, ADAMTS20, ADAMTS3, ADAMTS4, ADAMTS5,
ADAMTS6, ADAMTS7, ADAMTS7P1, ADAMTS7P3, ADAMTS7P4, ADAMTS9, ADAMTSL1, ADAMTSL2, ADAMTSL3, ADAMTSL4, ADAMTSL4-AS2, ADAMTSL5, ADAP1, ADAP2, ADAR, ADARB1, ADARB2, ADAT1, ADAT2, ADAT3, ADCK1, ADCK2, ADCK5, ADCY1, ADCY2,
ADCY3, ADCY4, ADCY5, ADCY6, ADCY6-DT, ADCY7, ADCY9, ADCYAP1, ADCYAP1R1, ADD1, ADD2, ADD3, ADD3-AS1, ADGB, ADGB-DT, ADGRA1, ADGRA2, ADGRA3, ADGRA3P1, ADGRB1, ADGRB2, ADGRB3, ADGRD1, ADGRD2, ADGRE2,
ADGRE3, ADGRE5, ADGRF1, ADGRF3, ADGRF4, ADGRF5, ADGRG1, ADGRG2, ADGRG3, ADGRG5, ADGRG6, ADGRL1, ADGRL1-AS1, ADGRL2, ADGRL3, ADGRV1, ADH5, ADH5P2, ADH6, ADH7, ADHFE1, ADI1, ADIG, ADIPOR1, ADIPOR2,
ADIRF, ADISSP, ADK, ADM, ADM2, ADM5, ADNP, ADNP-AS1, ADNP2, ADO, ADORA1, ADORA2A, ADORA2A-AS1, ADORA2B, ADPGK, ADPGK-AS1, ADPRH, ADPRHL1, ADPRM, ADPRS, ADRA1A, ADRA1B, ADRA1D, ADRA2A, ADRA2B,
ADRA2C, ADRB1, ADRB3, ADRM1, ADSL, ADSS1, ADSS2, ADTRP, AEBP1, AEBP2, AEN, AF015720.1, AF038458.2, AF064860.1, AF067845.4, AF067845.5, AF106564.1, AF111167.1, AF111169.1, AF111169.3, AF129075.2, AF129408.1, AF131215.4, AF131215.5, AF131215.6,
AF131216.4, AF181450.1, AF186192.1, AF186192.3, AF213884.3, AF279873.3, AFAP1, AFAP1-AS1, AFAP1L1, AFAP1L2, AFDN, AFF1, AFF2, AFF3, AFF4, AFF4-DT, AFG1L, AFG2B, AFG3L1P, AFG3L2, AFMID, AFP, AFTPH, AGA, AGAP1,
AGAP2, AGAP2-AS1, AGAP3, AGAP6, AGBL1, AGBL2, AGBL3, AGBL4, AGBL5, AGBL5-AS1, AGER, AGFG1, AGFG2, AGGF1, AGK, AGK-DT, AGL, AGMAT, AGMO, AGO1, AGO2, AGO3, AGO4, AGPAT1, AGPAT2,
AGPAT3, AGPAT4, AGPAT4-IT1, AGPAT5, AGPS, AGPS-DT, AGR2, AGRN, AGRP, AGTPBP1, AGTR1, AGTRAP, AGXT, AHCTF1, AHCY, AHCYL1, AHCYL2, AHCYP4, AHDC1, AHI1, AHI1-DT, AHNAK, AHNAK2, AHR, AHRR,
AHSA1, AHSA2P, AIDA, AIDAP2, AIF1, AIF1L, AIFM1, AIFM2, AIFM3, AIG1, AIM2, AIMP1, AIMP2, AIRE, AIRIM, AJ003147.1, AJ003147.2, AJ011931.1, AJ239328.1, AJM1, AJUBA, AK1, AK2, AK3, AK3P4,
AK4, AK5, AK6, AK7, AK8, AK9, AKAP1, AKAP1-DT, AKAP10, AKAP11, AKAP12, AKAP13, AKAP17A, AKAP19, AKAP2, AKAP3, AKAP5, AKAP6, AKAP7, AKAP8, AKAP8L, AKAP8P1, AKAP9, AKIP1, AKIRIN1,
AKIRIN2, AKNA, AKNAD1, AKR1A1, AKR1B1, AKR1B10, AKR1B10P2, AKR1C1, AKR1C2, AKR1C3, AKR1C4, AKR1D1, AKR1E2, AKR7A2, AKR7A3, AKR7L, AKT1, AKT1S1, AKT2, AKT3, AKTIP, AL008626.1, AL008635.1, AL008636.1, AL008638.5,
AL008718.2, AL008718.3, AL008719.1, AL008723.1, AL008726.1, AL020996.1, AL020997.2, AL021026.1, AL021368.3, AL021391.1, AL021408.1, AL021578.1, AL021707.1, AL021707.4, AL021707.6, AL021707.7, AL021707.8, AL021878.2, AL022067.1, AL022157.1, AL022313.2, AL022313.3, AL022313.4, AL022315.1, AL022322.1,
AL022322.2, AL022323.5, AL022328.1, AL022328.3, AL022724.2, AL023284.4, AL023584.1, AL023693.1, AL023803.3, AL023806.1, AL023881.1, AL031008.1, AL031118.1, AL031186.1, AL031275.1, AL031280.1, AL031289.1, AL031432.3, AL031587.2, AL031587.3, AL031587.4, AL031593.1, AL031600.3, AL031665.2, AL031668.1,
AL031670.1, AL031687.1, AL031705.1, AL031709.1, AL031710.2, AL031714.1, AL031717.1, AL031772.1, AL031775.2, AL031848.2, AL033384.1, AL033384.2, AL033504.1, AL033528.2, AL033543.1, AL034374.1, AL034428.1, AL034548.1, AL034550.1, AL035252.3, AL035404.2, AL035420.2, AL035420.3, AL035425.4, AL035541.1,
AL035691.1, AL049536.1, AL049555.1, AL049569.1, AL049597.2, AL049629.1, AL049651.2, AL049748.1, AL049775.2, AL049777.1, AL049780.1, AL049780.2, AL049794.2, AL049796.1, AL049836.2, AL049840.3, AL049840.4, AL049840.5, AL049840.6, AL049870.3, AL049871.1, AL049874.3, AL050343.2, AL050344.1, AL050403.2,
AL078581.3, AL078581.4, AL078590.1, AL079307.2, AL080276.2, AL080313.1, AL096677.2, AL096701.3, AL096828.1, AL096828.2, AL096828.3, AL109614.1, AL109811.4, AL109923.1, AL109945.1, AL109976.1, AL110115.1, AL117190.2, AL117332.1, AL117335.1, AL117336.1, AL117350.1, AL117378.1, AL117378.2, AL117379.1,
AL118522.1, AL118558.3, AL118558.4, AL121612.1, AL121672.3, AL121748.1, AL121759.1, AL121760.1, AL121761.1, AL121790.2, AL121820.2, AL121829.2, AL121845.4, AL121890.5, AL121906.1, AL121906.2, AL121928.1, AL121929.1, AL121987.1, AL121989.1, AL121992.2, AL122023.1, AL122035.2, AL122125.1, AL132640.3,
AL132642.1, AL132711.1, AL132712.1, AL132801.1, AL132819.1, AL132857.1, AL133163.2, AL133230.1, AL133243.1, AL133243.2, AL133304.3, AL133320.2, AL133343.1, AL133346.1, AL133371.1, AL133372.2, AL133387.1, AL133387.2, AL133410.1, AL133445.2, AL133481.1, AL133492.1, AL133499.1, AL133551.1, AL135818.2,
AL135905.1, AL135960.1, AL136099.1, AL136115.2, AL136131.2, AL136131.3, AL136141.1, AL136164.1, AL136172.1, AL136221.1, AL136295.2, AL136295.6, AL136298.1, AL136301.1, AL136309.4, AL136376.1, AL136982.2, AL136982.3, AL136982.7, AL136984.1, AL137009.1, AL137026.1, AL137027.1, AL137060.3, AL137071.1,
AL137078.2, AL137230.1, AL137246.1, AL137246.2, AL137798.1, AL137802.2, AL137856.1, AL138689.1, AL138733.2, AL138760.1, AL138762.1, AL138767.1, AL138767.2, AL138831.1, AL138831.2, AL138885.2, AL138895.1, AL138916.1, AL138918.1, AL138921.2, AL138966.2, AL138995.1, AL139035.1, AL139099.1, AL139118.1,
AL139161.1, AL139246.1, AL139246.4, AL139246.5, AL139286.2, AL139287.1, AL139288.1, AL139317.3, AL139348.1, AL139349.1, AL139383.1, AL139384.2, AL139393.2, AL139407.1, AL139412.1, AL139420.2, AL139424.1, AL139807.1, AL139824.1, AL157373.2, AL157392.3, AL157394.1, AL157400.5, AL157413.1, AL157762.1,
AL157813.1, AL157832.2, AL157871.5, AL157888.1, AL157904.1, AL157932.1, AL157937.1, AL158055.1, AL158151.3, AL158152.2, AL158163.2, AL158207.2, AL158211.1, AL158211.3, AL158801.3, AL158835.2, AL158847.1, AL159153.1, AL159169.2, AL160004.1, AL160006.1, AL160035.1, AL160262.1, AL160291.1, AL160313.1,
AL160411.1, AL161421.1, AL161457.1, AL161640.1, AL161645.1, AL161668.1, AL161669.1, AL161669.3, AL161729.1, AL161729.2, AL161729.3, AL161756.1, AL161772.1, AL161785.2, AL161785.3, AL161891.1, AL161896.1, AL161908.2, AL161937.1, AL162171.1, AL162231.2, AL162258.2, AL162274.1, AL162274.2, AL162311.3,
AL162386.2, AL162391.1, AL162399.1, AL162400.1, AL162412.1, AL162426.1, AL162431.1, AL162497.1, AL162582.1, AL162713.1, AL162724.1, AL162741.1, AL163953.1, AL163974.1, AL353150.1, AL353152.1, AL353593.1, AL353651.1, AL353658.2, AL353708.1, AL353708.3, AL353732.1, AL353743.2, AL353771.1, AL353796.1

Factor: TP63 (tumor protein p63)
